HCC1395
Homo sapiens, Harmonizome dataset COSMIC Cell Line Gene Mutation Profiles

Set type: cell line
Association: gene-cell line associations by mutation of gene in cell line
Measurement: gene mutation by data aggregation

Genes (511):
ABCA3, ABCB4, ABL2, ACO2, ACOXL, ACSM2B, ADAM30, ADAMDEC1, ADAMTSL3, ADAR, ADGRA2, ADGRF1, ADGRF5, ADNP2, ADORA3, ADPGK, ADPRHL1, ADRB1, AGER, AGPS, AGRN, AHNAK, AHRR, AKAP6, AKAP9,
ALDH18A1, ALPK2, AMER2, AMN1, AMPD2, ANKEF1, ANKHD1, ANKHD1-EIF4EBP3, ANO1, ANXA9, AOX1, APBB1, AQP8, ARHGAP28, ARID1B, ASB10, ASIC2, ASIC4, ATF2, ATG16L2, ATN1, ATP12A, ATP2B4, ATP2C2, ATP7A,
ATP8A2, ATP8B4, ATRNL1, ATRX, BARHL2, BAZ1B, BCAR1, BEND7, BRCA2, BRD10, BSPRY, C1QB, C20orf204, CA14, CACNA1B, CACNG5, CAPN11, CARMIL3, CBLN1, CCDC136, CCDC18, CCDC30, CCDC33, CCDC40, CCDC60,
CCDC66, CCDC7, CCN5, CCNT1, CCSER1, CD200R1L, CDC42BPA, CDK11B, CDK15, CELSR2, CENPE, CENPF, CEP85L, CFAP45, CFHR5, CHD6, CHST8, CIDEB, CLCA2, CLCN2, CLPTM1L, CNOT10, COL11A1, COL16A1, COL19A1,
COL22A1, COL2A1, COL7A1, CPNE9, CR1, CRAT, CREBBP, CROCC, CRYAA, CSF1R, CTTNBP2, CYP3A43, DAW1, DBN1, DCHS2, DDX3X, DENND4C, DGKG, DHX32, DISC1, DLGAP5, DLX6, DMD, DNAH1, DNAH17,
DNAH2, DNAH7, DNAH9, DNAI4, DNAJA3, DNASE1L3, DOCK10, DPP6, DRC11, DSG3, DSP, DUOX1, DUSP12, DVL1, DYNC1LI2, DYSF, EFNA3, EIF2B5, ELF5, ELFN2, ELOVL2, EN2, ENPEP, ENTPD8, EP400,
EPHA10, EPHA8, EPHB6, EPS15L1, ERBB4, ERI2, EXOSC3, EZH2, FABP7, FBXO6, FCRLA, FHOD1, FKTN, FLACC1, FLNA, FMNL3, FMOD, FNDC3B, FRMD1, FRMPD3, FSHR, GAD1, GALK2, GCM2, GFRAL,
GGA1, GLB1, GLIS3, GLRX3, GMDS, GNPAT, GOLGB1, GOT1L1, GPAA1, GPALPP1, GPI, GPR68, GRIN2C, GRIPAP1, HADH, HAO1, HAUS8, HEPHL1, HES1, HHIPL2, HIVEP3, HLA-C, HMCN1, HOOK1, HSPA4,
HYDIN, HYOU1, IGSF22, IKBKE, IL1R2, IL27RA, IQGAP3, ITGA9, ITGB6, ITLN1, JAKMIP3, JMJD6, JUP, KCNQ3, KDM5A, KIF1C, KIR3DL1, KLHL27, KLHL41, KNL1, KRABD5, KRT76, KRTAP21-1, LAMA3, LANCL2,
LDHB, LGALS2, LGALS4, LINS1, LOXL2, LPO, LRP2, LRP4, LRP6, LSM11, MACF1, MAK, MAN2A2, MAOA, MAP10, MAP1B, MAP3K6, MAP7D1, MASP1, MAST3, MAU2, MC4R, MCF2L2, MCTP2, MDGA1,
MED14, MED22, METAP1D, MIA2, MICAL1, MICAL2, MICU1, MIR7-3HG, MLPH, MMP2, MOGAT1, MRI1, MRPL24, MSH6, MTNR1B, MTRR, MUC16, MUC2, MYH1, MYH7, MYO15A, NAA25, NADSYN1, NDST4, NFASC,
NLRP9, NOVA1, NOX5, NSMCE2, NSUN2, NSUN7, NUFIP2, NXT1, ODAM, OLR1, OR12D3, OR1E2, OR2J2, OR2M4, OR4F4, OR51L1, OR5AN1, OR6C65, OR6T1, OR6Y1, OR8B12, OR8D2, OR8K5, OR9Q2, OSR2,
OSTC, OTOA, OTOF, PANX2, PARP12, PCDH10, PCDHA2, PCDHB4, PCDHGA1, PCDHGB1, PCLO, PDCD11, PDE3B, PHC1, PHF19, PIGT, PIK3C2B, PKD1L1, PKDREJ, PKHD1L1, PLA2G4A, PLCD3, PLCG1, PLD2, PLXNA4,
PODXL, POLH, POU2F1, POU6F2, PPIA, PRAME, PRAMEF11, PRDM4, PRDM9, PRDX5, PRSS35, PSME4, PTBP3, PTGER2, PTH2R, PTPN12, PTPN13, PTPRZ1, RANBP3, RASSF4, RGL1, RGP1, RIC1, RLN1, RNASE3,
RNF149, RP1, RPIA, RPL7L1, RPRD1A, RRBP1, RSAD2, RYR1, SBF1, SCGB1C1, SCN10A, SCP2, SCRIB, SEC24D, SEMA5B, SERPINA1, SERPINA7, SERPINA9, SERPINB1, SETD6, SGK3, SH2B2, SH2D3A, SHC2, SHC3,
SHISA7, SHROOM2, SIX2, SIX4, SLAIN2, SLAMF7, SLC14A2, SLC22A10, SLC25A12, SLC25A27, SLC25A30, SLC26A4, SLC34A2, SLC34A3, SLC35E1, SLC39A13, SLC4A8, SLC5A12, SLC6A5, SLC6A7, SLC8A3, SLCO1B1, SLCO1B7, SMARCAL1, SMOX,
SORBS3, SOX13, SOX15, SPATA31D1, SPATA31D4, SPATS2, SPEG, SPO11, SPPL2C, ST6GAL2, STAB1, STAT1, STX12, STX4, SULT1B1, SUPT3H, SURF1, SUSD4, SYNE1, SYT11, SYT17, SYT3, SZT2, TAF1, TBC1D21,
TC2N, TCHH, TECTA, TEKT4, TESK1, TFAP2A, TG, TGM3, TIFA, TIGD7, TIPRL, TLN2, TMEM100, TMEM18, TMEM270, TMEM62, TMPO, TMTC3, TNIK, TNRC18, TNXB, TOX4, TP53, TPI1, TPM4,
TRAF3IP3, TRAF7, TRHDE, TRIB1, TRIM24, TRIM36, TRIM58, TRIM69, TRIO, TRIOBP, TRMT6, TRPC1, TRPC7, TRPM1, TRPM7, TRPV4, TSPAN4, TTBK1, TTN, TUBGCP6, TXNDC15, TXNRD1, UBE2I, UBE3C, UQCC1,
UQCR11, UROC1, USH2A, USP29, USP34, VCAN, VEGFD, VPS16, VPS54, WASHC5, WDFY4, WDR17, WDR48, WIPF1, WNK1, XDH, XIRP1, YLPM1, ZBTB17, ZBTB3, ZCCHC14, ZHX1, ZKSCAN2, ZNF141, ZNF18,
ZNF202, ZNF25, ZNF277, ZNF318, ZNF490, ZNF519, ZNF548, ZNF721, ZNF725P, ZSWIM5, ZSWIM8
